muscle cell of wing axillary muscle I1
Drosophila melanogaster, FlyBase phenotype annotations (phenotypic class, or the anatomical structure affected)

Muscle cell that is part of a wing axillary muscle I1.

Identifier: FBbt:00003388
Synonyms: I1 cell; m.le.1 cell; muscle cell of anterior muscle of first axillary sclerite; muscle cell of first muscle of pterale I; muscle cell of muscle of first axillary 53; pa1 cell
Parent terms: is a muscle cell of axillary muscle; part of wing axillary muscle I1

Genes whose perturbation gives this phenotype (1):
- ap (apterous): ap<4> PMID:11076753; ap<rK568> PMID:11076753
